WikiPathways 2024 Mouse
Organism: Mus musculus
Source: Enrichr
Each entry lists genes taking part in a curated pathway.

ApoE And miR 146 In Inflammation And Atherosclerosis WP3592: Tlr2, Rela, Spi1, Irak1, Traf6, Apoe, Nfkb2, Tlr4
Regulation Of Cardiac Hypertrophy By miR 208 WP1526: Med13, Gja5, Gata4, Mstn, Myh7, Hopx
Robo4 And VEGF Signaling Pathways Crosstalk WP3864: Robo4, Src, Slit2, Kdr, Rac1, Vegfa
Mir 193A And MVP In Colon Cancer Metastasis WP3979: Caprin1, Ccnd2, Ccnd1, G3bp1, Mvp, Myc
Synthesis And Degradation Of Ketone Bodies WP543: Hmgcl, Hmgcs2, Oxct1, Bdh1, Acat1
Peroxiredoxin 2 Induced Ovarian Failure WP4835: Hsd3b3, Cyp11a1, Prdx2, Star, Bax, Casp3, Cycs
miRNAs And TFs In iPS Cell Generation WP2375: Phf5a, Snrpa, Ddx39b, Sf3a3, Sox2, Prpf4, Pou5f1
Distal Convoluted Tubule 1 DCT1 Cell WP4183: Slc12a3, Wnk1, Cab39, Stk39, Wnk4, Kcnj16, Clcnkb
Hfe Effect On Hepcidin Production WP3673: Hjv, Id1, Tmprss6, Hfe, Hamp, Smad7
Non Homologous End Joining WP1242: Xrcc5, Xrcc6, Xrcc4, Mre11a, Prkdc, Nhej1, Rad50
Fatty Acid Omega Oxidation WP33: Adh4, Aldh1a1, Aldh2, Cyp1a2, Cyp1a1, Cyp2e1, Adh7
Aflatoxin B1 Metabolism WP1262: Akr7a5, Ephx1, Gstm1, Cyp1a2, Gstt1
Pentose Phosphate Pathway WP63: Rpia, G6pdx, Rpe, Pgls, Taldo1, Pgd, Tkt
Acetylcholine Synthesis WP175: Ache, Pcyt1a, Pdha2, Pdha1, Chka, Chat, Pemt
Histone Modifications WP300: Hat1, Hdac1, Hdac2, Ehmt1, Ehmt2
ACE Inhibitor Pathway WP396: Ace, Ren1, Nos3, Agtr2, Agtr1a, Bdkrb2, Agt, Kng1
